Set: gstz1
Species: Homo sapiens
Database: Harmonizome dataset GeneRIF Biological Term Annotations
Description: glutathione S-transferase zeta 1. This gene is a member of the glutathione S-transferase (GSTs) super-family which encodes multifunctional enzymes important in the detoxification of electrophilic molecules, including carcinogens, mutagens, and several therapeutic drugs, by conjugation with glutathione. This enzyme also plays a significant role in the catabolism of phenylalanine and tyrosine. Thus defects in this enzyme may lead to severe metabolic disorders including alkaptonuria, phenylketonuria and tyrosinaemia. Several transcript variants of this gene encode multiple protein isoforms. [provided by RefSeq, Jul 2008] (NCBI Entrez Gene Database, 2954)
Set type: biological term
Association: gene-biological term associations from literature-supported statements describing functions of genes
Measurement: association by literature curation

Genes (7):
- GSTA2 (glutathione S-transferase alpha 2)
- GSTM2 (glutathione S-transferase mu 2)
- GSTO1 (glutathione S-transferase omega 1)
- GSTO2 (glutathione S-transferase omega 2)
- GSTP1 (glutathione S-transferase pi 1)
- GSTZ1 (glutathione S-transferase zeta 1)
- MAP3K7 (mitogen-activated protein kinase kinase kinase 7)
